GO term: maintenance of rDNA
Species: Nakaseomyces glabratus CBS 138
Database: Gene Ontology annotations
Description: Any process involved in sustaining the fidelity and copy number of rDNA repeats.
Identifier: GO:0043007
Synonyms: rDNA maintenance; ribosomal DNA maintenance
Parent terms: is a maintenance of DNA repeat elements
Aspect: biological process
Evidence codes: IEA electronic annotation

Genes annotated directly (2):
- CAGL0K06941g: acts upstream of or within, IEA
- CAGL0G08470g: acts upstream of or within, IEA
